# Impaired antigen-specific response

Organism: Homo sapiens
Source: Human Phenotype Ontology gene annotations

An impaired immune response mediated by cells expressing specific receptors for antigen produced through a somatic diversification process, and allowing for an enhanced secondary response to subsequent exposures to the same antigen (immunological memory).

Genes with this phenotype in their diseases (1):
- PMM2 (phosphomannomutase 2): PMM2-CDG (ORPHA:79318, very rare)

Further genes annotated to more specific terms (67):
KNSTRN, IL27RA, CTNNBL1, CD19, IL2RA, IGHG2, ALG12, RAG2, CASP10, RIPK1, COG6, CARD11, TNFRSF13B, CD79A, ITPR3, SASH3, TOP2B, CTPS1, SPINK5, ARHGEF1, SLC35C1, ICOS, RAG1, WAS, MAGT1,
SEC61A1, FASLG, RFXANK, TRAF3, DOCK2, MALT1, RNF31, LCP2, IRAK4, B2M, CORO1A, NSMCE3, CARMIL2, POLD1, BTK, MAN2B2, CD81, RAC2, FAS, IRF2BP2, CD70, TNFRSF13C, CR2, HYOU1, ZAP70,
PTCRA, CBLB, TCF3, CD247, LRBA, IKZF2, PIK3CD, REL, IKBKG, DCLRE1C, PRKCD, ADA, CASP8, IGKC, AICDA, TNFRSF9, PGM3

Identifier: HP:0031404
Synonyms: Impaired adaptive immune response
Parent terms: is a Abnormality of immune system physiology
Child terms with annotated genes: Impaired specific antibody response (61); Decreased antigen-specific T cell proliferation (11)
